# Microinvasive Carcinoma

Organism: Homo sapiens
Source: Harmonizome dataset DisGeNET Gene-Disease Associations
Set type: disease
Association: gene-disease associations curated from genetic association studies
Measurement: genetic association by data aggregation from genome-wide association and other genetic association studies

Genes (10):
MKI67 NRP2 FHIT VEGFA MIB1 FAS PGR ERBB2 TP53 ESR1

Link: https://www.disgenet.org/browser/0/1/0/C0442871
